Organism: Homo sapiens
Source: Harmonizome dataset GeneRIF Biological Term Annotations
Set type: biological term
Association: gene-biological term associations from literature-supported statements describing functions of genes
Measurement: association by literature curation

Genes (93):
ABCB1, FHL2, SPHK2, MAPK1, SMPD2, PRKCE, ALDH3A2, ITGAV, S1PR4, MAPK3, PROS1, ETS1, CASP1, RPS6KC1, SPHKAP, EGFR, TGFBR1, PTEN, VEGFA, GPR6, RHOA, PRKCB, SMPD1, TLR2, PROCR,
RACGAP1, ITGB3, PTGS2, ASAH1, CASP8, CERS2, S1PR2, RAC1, SMAD3, RDX, PTPA, PLPP3, NR5A1, TNF, MAPK14, IGF1, CCL5, TIMP1, CYP17A1, PLD2, PRKCZ, SGPL1, PRKCA, GPR3, FLNA,
TFRC, SGPP1, MSN, MMP2, SPNS2, ASAH2, S1PR1, ANP32A, DGKG, TECR, CASP7, GSN, IL1B, ACER1, TYRO3, ST14, CCN2, GPR12, EZR, CTNNB1, KRAS, HIF1A, PLPP2, PPARGC1A, ITGB4,
CASP2, IGFBP3, PRKCD, MMP14, NPC1, CTSB, AKT1, PRKAB1, S1PR3, S1PR5, PROC, CD82, ADRA1B, SPHK1, IGF2, TGFB1, CXCL8, MYC

Set: sphingosine
A sphing-4-enine in which the double bond is trans. (Chemical Entities of Biological Interest Ontology, CHEBI_16393)
